# protein phosphatase regulator activity

Organism: Rattus norvegicus
Source: Gene Ontology annotations
Aspect: molecular function
Evidence codes: IBA biological aspect of ancestor; IDA direct assay; IEA electronic annotation; ISO sequence orthology; ISS sequence or structural similarity; TAS traceable author statement

Binds to and modulates the activity of a protein phosphatase.

Genes annotated directly (12):
- Ppp2r2c (protein phosphatase 2, regulatory subunit B, gamma): enables, IEA; IBA
- Ppme1 (protein phosphatase methylesterase 1): enables, TAS PMID:17939993
- Ppp2r2d (protein phosphatase 2, regulatory subunit B, delta): enables, IEA; ISS; IBA; ISO
- Ppp1r14b (protein phosphatase 1, regulatory (inhibitor) subunit 14B): enables, IDA PMID:12144526; IEA
- Ppp1r15b (protein phosphatase 1, regulatory subunit 15B): enables, IBA; IEA; ISO
- Ppp2r2b (protein phosphatase 2, regulatory subunit B, beta): enables, IEA; IBA
- Ensa (endosulfine alpha): enables, ISS
- Ppp6r2 (protein phosphatase 6, regulatory subunit 2): enables, IBA; IEA; ISO
- Ppp1r3b (protein phosphatase 1, regulatory subunit 3B): enables, IDA PMID:7498521; IEA
- Ppp4r2 (protein phosphatase 4, regulatory subunit 2): enables, IEA; IBA; ISO
- Ppp2r2a (protein phosphatase 2, regulatory subunit B, alpha): enables, IEA; ISS; IBA; ISO
- Arpp19 (cAMP-regulated phosphoprotein 19): enables, ISS

Genes annotated directly: enables, IBA (7):
ENSRNOG00000069519 LOC120103584 Ppp1r11 Ppp2r1b Ppp2r3a Ppp4r1 Ppp4r4

Genes annotated directly: enables, IEA (12):
Ppp1r14bl Ppp1r14bl1 Ppp1r14c Ppp1r16a Ppp2r5b Ppp2r5e Ppp4r3a Ppp4r3b Ppp4r3c Ppp4r3cl1 Ppp4r3cl2 Ppp4r3cl3

Genes annotated directly: enables, ISO (5):
Ppp1r8 Ppp2r3b Ppp6r1 Ppp6r3 Ptpa

Genes annotated directly: enables, IEA; ISO (9):
Ppp1r10, Ppp2r5d, Ppp1r16b, Ppp2r5c, Cdca2, Ankrd28, Csnk2a1, Ppp2r5a, Cnep1r1

Genes annotated directly: enables, IBA; ISO (5):
Igbp1, Ppp1r15a, Ppp1r7, Ppp2r1a, Wbp11

Further genes annotated to more specific terms (55):
Ambra1, B3gat3, Bod1, Cabin1, Calm1, Calm2, Calm3, Cd33, Cip2a, Cmya5, Cry2, Dmpk, Gna12, Hsp90ab1, Hsp90b1, Igfbp3, Lgals3, Lmtk2, Mgat5, Myoz1, Pabir1, Pabir2, Pabir3, Phactr3, Phactr4,
Ppp1r12a, Ppp1r12b, Ppp1r12c, Ppp1r14a, Ppp1r14d, Ppp1r17, Ppp1r1a, Ppp1r1b, Ppp1r1c, Ppp1r2, Ppp1r26, Ppp1r2l1, Ppp1r9b, Ppp3r1, Ppp3r2, Prr3, Ptn, Rcan1, Rcan2, Rcan3, Sirpa, Slc39a10, Tiprl, Tmem225, Tprn,
Trir, Vcan, Vrk3, Ywhab, Ywhae

Identifier: GO:0019888
Parent terms: is a phosphatase regulator activity
Child terms with annotated genes: protein phosphatase inhibitor activity (44); calcium-dependent protein serine/threonine phosphatase regulator activity (5); myosin phosphatase regulator activity (5); protein phosphatase activator activity (25)
